Phenotype: Posterior atrophy of corpus callosum
Species: Homo sapiens
Database: Human Phenotype Ontology gene annotations
Description: The presence of atrophy (wasting) of the posterior portion of the corpus callosum.
Identifier: HP:0034007
Parent terms: is a Thin corpus callosum

Genes with this phenotype in their diseases (1):
- ATG7 (autophagy related 7): spinocerebellar ataxia, autosomal recessive 31 (OMIM:619422, 7/12)
